Organism: Mus musculus
Source: miEAA, miRPathDB GO Biological process mature

microRNAs (1):
mmu-miR-3078-5p

microRNA set: lymphocyte differentiation
